Organism: Xenopus tropicalis
Source: Xenbase phenotype annotations

Genes whose perturbation gives this phenotype (1):
- hspb1 (heat shock protein family B (small) member 1): morpholino injection PMID:32420594

Phenotype: abnormal development of lens
An abnormal development of the lens.
Identifier: XPO:0132187
